Set: sanna genome biol TF regulome 2015 AUD rats
Species: Homo sapiens
Database: Enrichr library Enrichr Users Contributed Lists 2020
Set type: gene lists contributed by users
Resource: https://maayanlab.cloud/Enrichr

Genes (263):
ABCA4, ACADM, ACAT2, ACBD4, ACCS, ACTR10, ADHFE1, AGA, AGGF1, AGL, AKAP12, ALDH5A1, ALPG, ALPI, ALPP, AMD1, ANAPC1, AP5M1, APP, ASPH, ATG10, ATL1, ATP1B3, AZI2, BIN2,
BROX, BRWD1, CACNB1, CBLL1, CBLL2, CCDC127, CCDC51, CCDC77, CD302, CD59, CDC50A, CDC5L, CDCA2, CDH10, CDH11, CDKL4, CDKN1B, CDKN2A, CDKN2B, CEBPA, CFL2, CHPT1, CNPPD1, COIL, COMT,
COPB1, COPS5, COQ3, CPT2, CREB1, CREBL2, DAAM1, DBI, DCUN1D4, DDX27, DDX39A, DENND1B, DHRS7B, DNAJC10, DNM1L, EEF2K, EIF2AK3, EIF2S3, EIF2S3B, ELAVL1, ELP5, EPB41L3, EPM2AIP1, ERCC4, ESYT2,
EVA1A, FAM169A, FBXL20, FCRL2, FER, FH, FRAS1, FUCA2, GALNT1, GATAD1, GBF1, GFM1, GHITM, GID4, GIGYF2, GLIS2, GOLGA7, GPATCH11, GPATCH8, GRIN1, GSPT1, GXYLT1, HADH, HMBOX1, HOXA7,
HSPA4L, IDH3B, INSIG1, IREB2, ISOC1, JRK, KANK2, KAT6A, KCNA2, KCND3, KCTD3, KCTD5, KIF21A, KRTDAP, L3HYPDH, LHX4, LIAS, LMO2, LPGAT1, LRPPRC, MAGEB16, MAGI2, MAPK6, MCEE, MEF2D,
MIB1, MICAL3, MID1IP1, MITD1, MRPL13, MRPL15, MRPL18, MSH2, MSI2, NAA35, NAAA, NAP1L4, NAT8, NAT8B, NECAP1, NIPBL, NLGN2, NR1D2, NSD1, NSMAF, NSRP1, NTRK2, NUDT21, NUS1, ODC1,
OOEP, OSBPL6, OSTC, P4HB, PAFAH1B2, PANK4, PARG, PDCD7, PDHX, PEX5, PHF14, PHLDB2, PIR, PLEKHA6, PLEKHH1, PLEKHM3, PLIN4, PLPP1, PNPLA1, PNPO, POLR3K, PPARGC1A, PPHLN1, PRKAR1A, PRKD3,
PSMA3, PSMD14, PSMD5, PSME4, RBM34, REEP3, RERE, RETSAT, RGMB, RGS14, RHOA, RLBP1, RMDN3, RNPC3, RPA2, RPL39L, S100A9, SCN1A, SCYL3, SDHA, SDHAF3, SDHC, SEC22A, SENP3, SENP5,
SETDB1, SGCB, SIGLEC14, SIGLEC5, SLAIN2, SLC11A2, SLC20A1, SLC25A32, SLC25A33, SLC25A44, SLC35E3, SLC4A4, SLC52A3, SLC6A1, SMIM8, SNAPC4, SNHG11, SNX6, SQLE, STX12, SYCE3, SYNJ2BP, TCEA1, TERF2IP, TFG,
THADA, TIGD2, TMED2, TMED7, TMED7-TICAM2, TMEM167A, TMEM200C, TMEM242, TMEM50B, TMEM60, TMLHE, TNFRSF21, TPST1, TRAPPC10, TSEN2, TSGA10, UBE2I, UBE2Q2, UBLCP1, UBOX5, UBXN2A, UFL1, UIMC1, UQCRFS1, UQCRFS1P1,
USP47, VEZF1, VHL, VPS26A, VSTM4, WTAP, XPO1, YTHDF2, ZAP70, ZC3HC1, ZFAND5, ZFYVE1, ZW10
